Gene list: pharyngeal arch 3 skeleton
Species: Danio rerio
Database: FishEnrichr library Phenotype GeneRIF Predicted zscore
Set type: genes predicted for the term from their co-expression with genes already linked to it

Genes (101):
- ackr3b (atypical chemokine receptor 3b)
- ajuba (ajuba LIM protein)
- akt2 (AKT serine/threonine kinase 2)
- alcamb (activated leukocyte cell adhesion molecule b)
- and1 (actinodin1)
- arf1 (ARF GTPase 1)
- bms1 (BMS1 ribosome biogenesis factor)
- boc (BOC cell adhesion associated, oncogene regulated)
- cdh2 (cadherin 2, type 1, N-cadherin (neuronal))
- cdkn1ca (cyclin dependent kinase inhibitor 1Ca)
- cdon (cell adhesion associated, oncogene regulated)
- cdx4 (caudal type homeobox 4)
- cemip2 (cell migration inducing hyaluronidase 2)
- cers2b (ceramide synthase 2b)
- col18a1a (collagen type XVIII alpha 1 chain a)
- col1a1a (collagen, type I, alpha 1a)
- col4a5 (collagen type IV alpha 5 chain)
- col4a6 (collagen, type IV, alpha 6)
- crabp2b (cellular retinoic acid binding protein 2, b)
- cxcl12b (C-X-C motif chemokine ligand 12b)
- cyp2aa9 (cytochrome P450, family 2, subfamily AA, polypeptide 9)
- dld (deltaD)
- dlx3b (distal-less homeobox 3b)
- dpy30 (dpy-30 histone methyltransferase complex regulatory subunit)
- efnb2b (ephrin B2b)
- epha4a (eph receptor A4a)
- ephb4b (eph receptor B4b)
- ewsr1a (EWS RNA binding protein 1a)
- fbl (fibrillarin rRNA 2'-O-methyltransferase)
- fbn3 (fibrillin 3)
- fezf2 (FEZ family zinc finger 2)
- fgf3 (fibroblast growth factor 3)
- fgfr1a (fibroblast growth factor receptor 1a)
- foxc1a (forkhead box C1a)
- frem1b (Fras1 related extracellular matrix 1b)
- frem3 (Fras1 related extracellular matrix 3)
- fzd2 (frizzled class receptor 2)
- fzd7a (frizzled class receptor 7a)
- gar1 (GAR1 ribonucleoprotein)
- gbx2 (gastrulation brain homeobox 2)
- gli2a (GLI family zinc finger 2a)
- gli2b (GLI family zinc finger 2b)
- gpc4 (glypican 4)
- greb1 (growth regulating estrogen receptor binding 1)
- gsc (goosecoid)
- her1 (hairy-related 1)
- her8a (hairy-related 8a)
- hes3 (hes family bHLH transcription factor 3)
- hmcn2 (hemicentin 2)
- hoxb1a (homeobox B1a)
- hoxc9a (homeobox C9a)
- hoxd4a (homeobox D4a)
- hspb1 (heat shock protein family B (small) member 1)
- igf2bp1 (insulin like growth factor 2 mRNA binding protein 1)
- isl2a (ISL LIM homeobox 2a)
- ism1 (isthmin 1)
- jam3b (junctional adhesion molecule 3b)
- krt8 (keratin 8)
- lama1 (laminin subunit alpha 1)
- lamb1a (laminin subunit beta 1a)
- lfng (LFNG O-fucosylpeptide 3-beta-N-acetylglucosaminyltransferase)
- lft1 (lefty1)
- meis3 (myeloid ecotropic viral integration site 3)
- meox1 (mesenchyme homeobox 1)
- metap2b (methionyl aminopeptidase 2b)
- msgn1 (mesogenin 1)
- myf5 (myogenic factor 5)
- naca (nascent polypeptide associated complex subunit alpha)
- net1 (neuroepithelial cell transforming 1)
- neurog1 (neurogenin 1)
- nkx2.7 (NK2 transcription factor related 7)
- nog1 (noggin 1)
- nom1 (nucleolar protein with MIF4G domain 1)
- notch3 (notch receptor 3)
- olig4 (oligodendrocyte transcription factor 4)
- paics (phosphoribosylaminoimidazole carboxylase, phosphoribosylaminoimidazole succinocarboxamide synthetase)
- pcdh18b (protocadherin 18b)
- pes1 (pescadillo ribosomal biogenesis factor 1)
- plod1a (procollagen-lysine, 2-oxoglutarate 5-dioxygenase 1a)
- ptch2 (patched 2)
- rax (retina and anterior neural fold homeobox)
- rps19 (ribosomal protein S19)
- sae1 (SUMO1 activating enzyme subunit 1)
- sec31a (SEC31 homolog A, COPII coat complex component)
- selenoh (selenoprotein H)
- serpinh1b (serpin peptidase inhibitor, clade H (heat shock protein 47), member 1b)
- sfrp1a (secreted frizzled-related protein 1a)
- six3b (SIX homeobox 3b)
- smarca4a (SWI/SNF related BAF chromatin remodeling complex subunit ATPase 4a)
- smo (smoothened, frizzled class receptor)
- sox21a (SRY-box transcription factor 21a)
- sp9 (sp9 transcription factor)
- sulf1 (sulfatase 1)
- tfap2a (transcription factor AP-2 alpha)
- tfap2c (transcription factor AP-2 gamma (activating enhancer binding protein 2 gamma))
- vangl2 (VANGL planar cell polarity protein 2)
- wls (Wnt ligand secretion mediator)
- wnt5b (wingless-type MMTV integration site family, member 5b)
- yap1 (Yes1 associated transcriptional regulator)
- ybx1 (Y box binding protein 1)
- znf503 (zinc finger protein 503)
